Gene list: transluminal
Species: Homo sapiens
Database: Harmonizome dataset GeneRIF Biological Term Annotations
Set type: biological term
Association: gene-biological term associations from literature-supported statements describing functions of genes
Measurement: association by literature curation

Genes (7):
- ACE (angiotensin I converting enzyme)
- CCL2 (C-C motif chemokine ligand 2)
- EDN1 (endothelin 1)
- IL1B (interleukin 1 beta)
- LPA (lipoprotein(a))
- NR4A2 (nuclear receptor subfamily 4 group A member 2)
- TNNI3 (troponin I3, cardiac type)
